Organism: Homo sapiens
Source: Enrichr library Rummagene signatures
Set type: gene sets mined from supplementary tables of open-access papers
Resource: https://rummagene.com/

Labelled down (64):
- PEBP1 (phosphatidylethanolamine binding protein 1)
- SMC2 (structural maintenance of chromosomes 2)
- AURKA (aurora kinase A)
- KIF11 (kinesin family member 11)
- SGO2 (shugoshin 2)
- KRT15 (keratin 15)
- CCNF (cyclin F)
- TPX2 (TPX2 microtubule nucleation factor)
- SINHCAF (SIN3-HDAC complex associated factor)
- AIFM2 (AIF family member 2, ferroptosis suppressor)
- FOXM1 (forkhead box M1)
- KIF4B (kinesin family member 4B)
- SIX4 (SIX homeobox 4)
- RTTN (rotatin)
- PBK (PDZ binding kinase)
- HGF (hepatocyte growth factor)
- CDCA2 (cell division cycle associated 2)
- RAD51AP1 (RAD51 associated protein 1)
- NME4 (NME/NM23 nucleoside diphosphate kinase 4)
- PLK1 (polo like kinase 1)
- TMEM52 (transmembrane protein 52)
- NCAPD2 (non-SMC condensin I complex subunit D2)
- FDFT1 (farnesyl-diphosphate farnesyltransferase 1)
- CCNB1 (cyclin B1)
- PLSCR1 (phospholipid scramblase 1)
- INCENP (inner centromere protein)
- NCAPD3 (non-SMC condensin II complex subunit D3)
- NCAPH (non-SMC condensin I complex subunit H)
- SPAG5 (sperm associated antigen 5)
- ANKLE1 (ankyrin repeat and LEM domain containing 1)
- NEURL3 (neuralized E3 ubiquitin protein ligase 3)
- CENPF (centromere protein F)
- MCM7 (minichromosome maintenance complex component 7)
- UBE2C (ubiquitin conjugating enzyme E2 C)
- BUB1B (BUB1 mitotic checkpoint serine/threonine kinase B)
- KRT12 (keratin 12)
- MAD2L1 (mitotic arrest deficient 2 like 1)
- RPP25 (ribonuclease P/MRP subunit p25)
- UHRF1 (ubiquitin like with PHD and ring finger domains 1)
- BRCA1 (BRCA1 DNA repair associated)
- MCM4 (minichromosome maintenance complex component 4)
- TMEM238 (transmembrane protein 238)
- CDKN1A (cyclin dependent kinase inhibitor 1A)
- KIF4A (kinesin family member 4A)
- CHEK2 (checkpoint kinase 2)
- PCLAF (PCNA clamp associated factor)
- NUSAP1 (nucleolar and spindle associated protein 1)
- CALM1 (calmodulin 1)
- SUV39H1 (SUV39H1 histone lysine methyltransferase)
- RTEL1 (regulator of telomere elongation helicase 1)
- TOP2A (DNA topoisomerase II alpha)
- GEN1 (GEN1 structure-specific endonuclease)
- ESCO2 (establishment of sister chromatid cohesion N-acetyltransferase 2)
- FAM3B (FAM3 metabolism regulating signaling molecule B)
- CDK1 (cyclin dependent kinase 1)
- KIFC1 (kinesin family member C1)
- SENP8 (SUMO peptidase family member, NEDD8 specific)
- DSEL (dermatan sulfate epimerase like)
- SHROOM3 (shroom family member 3)
- AAAS (aladin WD repeat nucleoporin)
- AACS (acetoacetyl-CoA synthetase)
- DEPDC1B (DEP domain containing 1B)
- KNL1 (kinetochore scaffold 1)
- CDCA3 (cell division cycle associated 3)

Set: PMC10364608-DataSheet 3.xlsx-Both down-T2 And T3 Down-Regulated Genes
Study: PMC10364608
